# NFATC3 (nuclear factor of activated T cells 3)

Organism: Homo sapiens
Source: TransmiR v3, literature

Activated microRNAs (5):
- hsa-mir-199b: PMID 21102440
- hsa-mir-204: HEK-293T;human monocyte-derived macrophages, ChIP, Luciferase reporter assay; PMID 34570211
- hsa-mir-23a: feedback loop; PMID 19574461, 23929433
- hsa-mir-24-2: feedback loop; PMID 19574461
- hsa-mir-27a: PMID 19574461

Repressed microRNAs (3):
- hsa-mir-26a-1: PMID 23543060
- hsa-mir-26b: PMID 23543060
- hsa-mir-26a-2: PMID 23543060
